Organism: Homo sapiens
Source: Harmonizome dataset TISSUES Text-mining Tissue Protein Expression Evidence Scores
Set type: tissue
Association: protein-tissue associations from automated text-mining of biomedical literature
Measurement: association by text-mining

Genes (115):
SRMS, RAB25, PPAN, EYS, CLNK, FADS3, SCD, UBAP1, B4GALNT2, PAPOLB, TSSK6, RNF138, ALLC, FAT3, NDUFAB1, MED25, PLAC8, FANCD2, PNLIP, CLDN11, ELOVL5, SOD2, LPL, NOC2L, CHIA,
CAT, FADS2, PATE1, RERE, AARS1, ZMYND10, NUTM1, ALPG, ALPL, ALPP, PTBP2, SOCS5, WRNIP1, MGP, MGAM, UBTF, PHLPP1, CSN1S1, OVGP1, BOLL, APOE, KNL1, GPX1, PTOV1, VKORC1,
FFAR2, NR2C2, GPX5, PDZK1IP1, GPX4, DVL2, TADA3, MTRR, NDUFS3, INS, DBT, RDH11, TARS1, BCO1, FADS1, GOT1, ST3GAL4, CP, PARG, PTGES, PDIA3, LGALS7, PER3, PRIMA1, AGL,
GIP, SRCIN1, GOT2, COASY, ARHGEF1, TRDN, ALB, WAPL, PTBP1, ZFPM1, MS4A2, RFXANK, RAB3D, LAT, ETV6, MBL2, DGAT1, GP9, FASN, A1BG, GJA5, SRPX2, THRSP, AXIN2, PTGS2,
PRSS3, XPO1, HADHA, DECR1, DPT, AKR1C3, HMGA1, TYR, SH2D1A, ALPI, KAT2B, TP63, NEFM, GFER, HPGD

Gene set: oil secretion
